Gene set: Ovary Female 60-69
Species: Homo sapiens
Database: Enrichr library GTEx Tissues V8 2023
Set type: genes expressed above or below average in a tissue or tissue sample
Resource: https://gtexportal.org/home/

Up-regulated or higher (100):
TTC8, CHST7, TSHZ3, TENM4, PHF6, GATA4, ASIP, COL16A1, RPS27, SNCAIP, FFAR1, GREB1, RASL11B, MEX3A, VLDLR, ST13, ARX, NBL1, BST2, INHA, EPCIP, PAGR1, NINL, LAG3, CD22,
HS3ST1, HSD17B14, AMHR2, VWCE, EML5, MDK, IGFBP5, SLC8B1, SIGLEC11, NR4A2, RPL35A, HNRNPA1, ZNF556, CDH23, CASP9, RPL24, OBSL1, FAM153B, RPS8, NYNRIN, RPL18, CRYGD, NRK, TMEM98, CLSTN2,
IGSF10, ZNF66, IGDCC4, SULT1C4, ANGPTL5, RBP1, GALNT10, PROK1, KCNMB2, WIPF3, ECEL1, MCC, TRABD2A, SLC4A3, SYTL4, UBXN8, LPAR4, PEG3, NECAB3, ZMYM3, METAP1D, WFIKKN2, TCEAL9, SIMC1, SIGLEC16,
LHX9, OR8S1, ROBO3, FOXL2, CDK15, GSTM5, CCNB1IP1, FOXL2NB, GSTM2, TMEM221, RPL5, ACSM3, KLHDC8A, BAMBI, ADAMTS16, CRIPTO3, GLI2, MMP21, CPZ, CRIPTO, NFATC4, GATA6, ADRB3, LRRC17, CLCN5
